GO term: nicotinate phosphoribosyltransferase activity
Species: Dictyostelium discoideum
Database: Gene Ontology annotations
Description: Catalysis of the reaction: nicotinate + 5-phospho-alpha-D-ribose 1-diphosphate + ATP + H2O = nicotinate beta-D-ribonucleotide + ADP + phosphate + diphosphate.
Identifier: GO:0004516
Parent terms: is a ligase activity, forming carbon-nitrogen bonds
Aspect: molecular function
Evidence codes: IBA biological aspect of ancestor; IEA electronic annotation; ISS sequence or structural similarity

Genes annotated directly (1):
- naprt (nicotinate phosphoribosyltransferase-like protein): enables, IEA; ISS; IBA
